# zinc ion import into endoplasmic reticulum

Organism: Candidozyma auris
Source: Gene Ontology annotations
Aspect: biological process
Evidence codes: IEA electronic annotation

The directed import of zinc(2+) from the cytosol, across the endoplasmic reticulum membrane, into the endoplasmic reticulum.

Genes annotated directly (1):
- B9J08_001183: acts upstream of or within, IEA

Identifier: GO:0140209
Synonyms: zinc ion import across endoplasmic reticulum; zinc ion import into ER; zinc(2+) import across endoplasmic reticulum; zinc(2+) import into endoplasmic reticulum
Parent terms: is a cytosol to endoplasmic reticulum transport; is a zinc ion import into organelle
